GO term: positive regulation of thymocyte apoptotic process
Species: Mus musculus
Database: Gene Ontology annotations
Description: Any process that activates or increases the frequency, rate or extent of thymocyte death by apoptotic process.
Identifier: GO:0070245
Synonyms: up regulation of thymocyte apoptosis; up-regulation of thymocyte apoptosis; upregulation of thymocyte apoptosis
Parent terms: is a positive regulation of T cell apoptotic process; is a regulation of thymocyte apoptotic process
Regulates: positively regulates thymocyte apoptotic process
Aspect: biological process
Evidence codes: IDA direct assay; IEA electronic annotation; IGI genetic interaction; IMP mutant phenotype; ISO sequence orthology; ISS sequence or structural similarity

Genes annotated directly (6):
- Adam8 (a disintegrin and metallopeptidase domain 8): involved in, IMP PMID:20856819
- Nfkbid (nuclear factor of kappa light polypeptide gene enhancer in B cells inhibitor, delta): acts upstream of or within, IDA (positively regulates thymocyte apoptotic process) PMID:11931770
- Trp53 (transformation related protein 53): acts upstream of or within, IMP (positively regulates thymocyte apoptotic process) PMID:17210642 | involved in, IMP PMID:20818388
- Wnt5a (WNT family member 5A): acts upstream of or within, IMP (positively regulates thymocyte apoptotic process) PMID:18070933
- Bbc3 (BCL2 binding component 3): involved in, IGI with Trp53 PMID:20818388
- Zc3h8 (zinc finger CCCH type containing 8): involved in, ISS; IEA; ISO
